danazol
Homo sapiens, DSigDB

Evidence: approved drug, PubChem bioassay activity

Targets (30):
- ADRA2C (adrenoceptor alpha 2C): IC50 23.752 uM
- ADRB3 (adrenoceptor beta 3): IC50 17.02 uM
- SHBG (sex hormone binding globulin): Kd 0.00631 uM
- DRD1 (dopamine receptor D1): IC50 20.449 uM
- HSPB1 (heat shock protein family B (small) member 1): Ratio Potency (uM) 59.3239 uM
- SLC6A2 (solute carrier family 6 member 2): IC50 5.698 uM
- ADRA2A (adrenoceptor alpha 2A): IC50 18.328 uM
- AR (androgen receptor): Potency 0.0097 uM; Ratio Potency (uM) 0.0160903 uM; Potency 0.0347 uM; Potency 0.075 uM
- PGR (progesterone receptor)
- OPRK1 (opioid receptor kappa 1): IC50 15.518 uM
- CYP2C9 (cytochrome P450 family 2 subfamily C member 9): IC50 0.3 uM
- SLC6A4 (solute carrier family 6 member 4): IC50 15.42 uM
- HTR2A (5-hydroxytryptamine receptor 2A): IC50 8.85 uM
- ABCB1 (ATP binding cassette subfamily B member 1)
- DRD3 (dopamine receptor D3): IC50 28.86 uM
- OPRM1 (opioid receptor mu 1): IC50 14.079 uM
- ESR1 (estrogen receptor 1): Potency 0.6682 uM; Potency 0.9689 uM; Potency 3.1623 uM; Potency 3.378 uM
- CHRM3 (cholinergic receptor muscarinic 3): IC50 17.747 uM
- CYP1A2 (cytochrome P450 family 1 subfamily A member 2)
- CYP3A4 (cytochrome P450 family 3 subfamily A member 4)
- NR3C1 (nuclear receptor subfamily 3 group C member 1): IC50 4.314 uM; Potency 5.3538 uM
- SLC6A3 (solute carrier family 6 member 3): IC50 6.842 uM
- TAAR1 (trace amine associated receptor 1)
- ADRA2B (adrenoceptor alpha 2B): IC50 23.163 uM
- MYC (MYC proto-oncogene, bHLH transcription factor)
- CYP19A1 (cytochrome P450 family 19 subfamily A member 1)
- TACR2 (tachykinin receptor 2): IC50 26.58 uM
- CYP2D6 (cytochrome P450 family 2 subfamily D member 6 (gene/pseudogene))
- CACNA1H (calcium voltage-gated channel subunit alpha1 H)
- ADORA3 (adenosine A3 receptor): IC50 11.16 uM
